# cell surface receptor protein tyrosine phosphatase signaling pathway

Organism: Rattus norvegicus
Source: Gene Ontology annotations
Aspect: biological process
Evidence codes: ISO sequence orthology

The series of molecular signals initiated by an extracellular ligand binding to a receptor on the surface of the target cell where the receptor possesses protein tyrosine phosphatase activity, and ending with the regulation of a downstream cellular process, e.g. transcription.

Genes annotated directly (1):
- Ptpre (protein tyrosine phosphatase, receptor type, E): acts upstream of or within, ISO

Identifier: GO:0007185
Synonyms: transmembrane receptor protein tyrosine phosphatase signaling pathway; transmembrane receptor protein tyrosine phosphatase signalling pathway
Parent terms: is a enzyme-linked receptor protein signaling pathway
